Organism: Homo sapiens
Source: Enrichr library Rummagene kinases
Set type: gene sets mined from supplementary tables of open-access papers
Resource: https://rummagene.com/

Genes (1747):
A4GALT, AAGAB, ABCC2, ABCF3, ABT1, ACADVL, ACAT2, ACE2, ACP2, ACSBG2, ACSL4, ACSM5, ACTB, ACTG1, ACTN1, ACVRL1, ADA, ADAMTS1, ADAMTS14, ADAMTS19, ADAMTS4, ADAMTS7, ADAMTS9, ADAMTSL2, ADCY10,
ADCY3, ADCY5, ADGRB3, ADGRE2, ADGRE5, ADH1A, ADH1B, ADH1C, ADM, ADRM1, AEN, AGBL1, AGBL5, AGPAT1, AGPAT2, AIF1L, AIFM2, AKR1B1, AKR1C1, AKR1C2, AKR1C3, AKR1C4, ALDH1A3, ALG1, ALG1L2,
ALG2, ALG3, ALKBH2, ALKBH6, AMPD1, AMPD2, AMPD3, ANAPC11, ANAPC13, ANAPC2, ANGPTL1, ANGPTL2, ANGPTL4, ANKRD33B, ANKRD35, ANKRD37, ANKRD55, AP1S1, AP2S1, APEX1, APH1A, APLNR, APMAP, APOD, APOE,
APOL1, APOL2, APOL3, APOL4, APOL6, APOO, APRT, AQP7, AQP7B, AQP7P3, ARAF, ARAP3, ARF1, ARF4, ARF5, ARF6, ARFIP2, ARFRP1, ARHGAP29, ARHGDIA, ARHGEF3, ARID3A, ARL1, ARL16, ARL4D,
ARL6IP4, ARMCX3, ARPC1B, ARPC5, ARPC5L, ARRB2, ARSA, ARSB, ART3, ASB6, ASIC2, ASS1, ATF4, ATG101, ATP13A1, ATP1A2, ATP1B3, ATP2C2, ATP5F1D, ATP5F1E, ATP5F1EP2, ATP5MC1, ATP5ME, ATP5MG, ATP5MGL,
ATP5MJ, ATP5MK, ATP5PD, ATP6AP1, ATP6AP2, ATP6V0B, ATP6V0D1, ATP6V1F, ATP6V1G1, ATRAID, ATXN7L3, AUP1, AURKAIP1, B2M, B4GALT3, BAD, BAG1, BAHCC1, BAMBI, BANF1, BANK1, BAP1, BAX, BCAR3, BCKDK,
BCL3, BCL9L, BGN, BHLHE40, BICDL1, BIN1, BIN3, BLVRB, BMPER, BMX, BOLA3, BOP1, BORA, BPGM, BRIX1, BRK1, BRMS1, BSG, BTF3, BTG1, BUD31, BZW1, BZW2, C1QBP, C1QTNF1,
C1R, C1S, C3, C7, CA1, CA3, CACNA2D3, CACNB1, CACNB2, CALHM2, CALM3, CALR, CALU, CAMK2G, CANX, CARD19, CARHSP1, CATSPERB, CAVIN1, CAVIN3, CBFA2T3, CBR1, CBX3, CBX6, CCBE1,
CCDC107, CCDC124, CCDC178, CCDC69, CCDC71, CCDC85B, CCDC97, CCL11, CCL13, CCL2, CCL8, CCN1, CCNG1, CCT2, CCT3, CCT5, CCT6A, CCT8, CD151, CD164, CD248, CD2BP2, CD38, CD63, CD82,
CDC26, CDC37, CDC42EP1, CDC42EP2, CDC42EP4, CDH18, CDH4, CDIPT, CDK16, CDK18, CDK2, CDK2AP2, CDKL4, CDKN3, CDO1, CEACAM19, CEBPB, CEBPD, CELF4, CEMIP2, CENPO, CENPX, CEP85, CERS2, CERS3,
CFAP161, CFAP299, CFAP77, CFAP97, CFD, CFL1, CHCHD1, CHCHD5, CHI3L1, CHL1, CHMP2A, CHPF2, CHRAC1, CHRD, CHRDL2, CHRM2, CHST11, CHSY1, CIAO2B, CISD3, CKAP4, CLEC12A, CLIC1, CLNK, CLP1,
CLPP, CLTB, CLUH, CLVS1, CNN2, CNP, CNTN3, CNTN5, CNTNAP2, CNTNAP5, COA3, COA7, COASY, COCH, COL15A1, COL23A1, COL27A1, COL6A1, COL6A2, COL9A3, COPS6, COPS8, COPS9, COQ10B, CORO1B,
COX5A, COX5B, COX6C, COX7A2, COX7A2P2, COX7C, COXFA4L2, CPNE9, CREB3, CREG1, CRIP2, CS, CSDC2, CSF1, CSF1R, CSMD1, CSRP1, CSTF2T, CTSA, CTSC, CTSL, CTSV, CUTA, CWC15, CWC25,
CXCL1, CXCL12, CXCL2, CXCL3, CYB561A3, CYB5A, CYB5R1, CYBA, CYC1, CYFIP2, CYGB, DACH2, DAD1, DAP, DARS2, DAXX, DAZAP2, DBI, DBN1, DCAF13, DCC, DCTN6, DDAH2, DDIT3, DDOST,
DDX20, DDX21, DDX39A, DEGS1, DERL2, DGKG, DHRS7, DLK1, DMAC2, DNAAF2, DNAH17, DNAH2, DNAJA1, DNAJB1, DNAJB2, DNAJB9, DNAJC8, DNMT1, DNPEP, DNPH1, DOCK2, DOHH, DOK1, DPAGT1, DPF3,
DPM2, DPM3, DPP10, DPP7, DRAP1, DRC11, DRC2, DSCAM, DTX1, DTX3, DUS3L, DUSP1, DXO, DYNLL1, DYNLT3, E2F4, EBNA1BP2, EBP, EDC3, EDF1, EDNRB, EEF1A1, EEF1A1P5, EEF1B2, EEF1D,
EEF2, EEF2KMT, EFCAB3, EFEMP1, EFNA1, EGR1, EGR3, EHD1, EHD2, EID1, EIF1, EIF1AX, EIF1AY, EIF2B2, EIF2B4, EIF2S2, EIF3G, EIF3I, EIF4A1, EIF4A2, EIF4A3, EIF5A, EIF5AL1, ELANE, ELL,
ELOB, ELOC, ELOF1, ELOVL1, ELOVL5, EMC10, EMC4, EMC6, EMC7, EMCN, EMD, EMID1, EMILIN1, EML3, EMP3, ENG, ENO1, ENTPD1, EPAS1, EPHA6, EPHB1, EPHB6, EPHX1, EPS8L2, ERGIC3,
ERH, ESR2, ESRRA, ESRRB, ETS1, ETS2, EVA1A, F2RL1, F3, FAAP20, FABP4, FABP5, FABP5P3, FADS1, FADS2, FADS3, FAIM2, FAM107A, FAM174C, FAM184A, FAM227B, FAM32A, FAM50A, FAM86B1, FAM86B2,
FANCA, FANCD2, FARSA, FASN, FASTKD4, FAU, FBL, FBLIM1, FBLN1, FBXL15, FBXO44, FBXW5, FGF10, FGF7, FGFR4, FHIP1A, FHL3, FHOD1, FIBP, FICD, FIS1, FKBP14, FKBP2, FLAD1, FLNB,
FLOT1, FLT3, FMN2, FMNL1, FOSL1, FRMD3, FST, FSTL5, FTH1, FTL, FTSJ3, FUCA2, FUOM, FXYD5, FYRD1, G0S2, G6PC3, G6PD, GABRA3, GADD45B, GADD45G, GADD45GIP1, GALNTL6, GAPDH, GAS1,
GAS6, GBE1, GBP1, GBP2, GBP3, GCNT2, GFER, GFUS, GGT5, GLA, GLIS2, GLMP, GLOD4, GMPPB, GNAO1, GNB2, GNL2, GNL3, GPAA1, GPAT3, GPATCH4, GPC1, GPC5, GPR156, GPRC5A,
GPS2, GPX3, GPX4, GPX8, GRAMD1B, GRID1, GRID2, GRIK1, GRIN3A, GRINA, GRWD1, GSE1, GSPT2, GSR, GSS, GSTK1, GSTM4, GSTP1, GTF2F1, GTF2IRD1, GTF3C6, GUCY1A1, GUK1, GYPC, GZF1,
H1-0, H1-2, H2AC4, H2AC8, H2AJ, H2AZ1, H3-3A, H3-5, HACL2, HAS2, HDAC1, HEBP1, HECW1, HES1, HEXB, HEXIM1, HGF, HIC1, HIGD1B, HILPDA, HINT2, HMBS, HMG20B, HMGCR, HNRNPA0,
HNRNPA1, HNRNPA1L2, HNRNPA1L3, HNRNPAB, HNRNPH2, HOOK2, HOXB2, HPSE2, HSD11B1, HSD17B10, HSP90AB1, HSP90AB3P, HSP90B1, HSP90B2P, HSPA13, HSPA1A, HSPA1B, HSPB1, HSPB3, HSPB6, HSPB7, HTATIP2, HTRA3, HYAL2, HYOU1,
ICAM1, ID1, ID2, ID3, IDH3B, IDH3G, IER2, IER3, IER5L, IFI27, IFI27L1, IFI27L2, IFI35, IFITM2, IFITM3, IFRD2, IGDCC4, IGFBP4, IKBKE, IKBKG, IL12RB2, IL18R1, IL34, ILF2, IMP3,
IMP4, IMPDH1, IMPDH2, INO80D, INSIG1, INSRR, INSYN2B, IRAK2, IRF1, IRF2BPL, IRGM, IRX3, ISG15, ISG20, ISOC1, ISOC2, ISYNA1, ITGA7, ITGAL, ITPRID1, JAGN1, JMJD6, JPT1, JTB, JUNB,
JUP, KANK2, KANK3, KAT5, KAZN, KBTBD4, KCND3, KCNE4, KCNH1, KCNJ14, KCNJ6, KCNQ1, KCNV2, KDELR1, KDM6B, KIAA0930, KIAA2012, KIF4A, KIF4B, KLF10, KLHDC8B, KLHL25, KLHL31, KLHL5, KLHL9,
KNG1, KPNA2, KRT10, LAMA4, LAMC2, LAMTOR1, LAMTOR4, LAMTOR5, LAPTM4A, LARP6, LDB3, LDHA, LDLR, LGALS1, LGALS2, LHFPL4, LINGO2, LIPG, LMAN1, LMAN2, LMF2, LMNA, LPCAT2, LRCH4, LRGUK,
LRP1, LRP1B, LRP4, LRPAP1, LRRC23, LRRC59, LRRC9, LRRIQ1, LRRN4CL, LRRTM3, LRTM1, LSAMP, LSM1, LSM10, LSM12, LSM2, LSM3, LSM4, LSP1, LTBR, LY6E, LYG2, LYPLA2, LYSMD2, LYSMD3,
M6PR, MAD2L1BP, MAD2L2, MAGED2, MAGEH1, MAN2A2, MAOA, MAP1LC3A, MAP3K19, MAPK3, MAPK4, MAPK7, MAPRE1, MARCHF1, MARCHF3, MARCKSL1, MAT2A, MATR3, MBD3, MCFD2, MCRIP2, MCRS1, MCTP2, MDGA2, ME1,
MED19, MED31, MED9, MEDAG, MELTF, MFAP2, MGAT2, MGP, MGST1, MICOS10-NBL1, MID1IP1, MIDN, MIEN1, MILR1, MKRN3, MLF2, MLST8, MMD, MMP14, MOB3A, MOB4, MON1A, MPDU1, MPG, MPP7,
MRFAP1, MRFAP1L1, MRGPRF, MROH2B, MRPL10, MRPL14, MRPL20, MRPL21, MRPL27, MRPL28, MRPL43, MRPL47, MRPL49, MRPL50, MRPL51, MRPL54, MRPL55, MRPS10, MRPS12, MRPS21, MRPS26, MRPS34, MRTO4, MS4A13, MSC,
MSMO1, MT-ATP6, MT-CO1, MT-CO2, MT-CO3, MT-CYB, MT-ND1, MT-ND2, MT-ND3, MT-ND4, MT-ND5, MT-ND6, MT1X, MT2A, MTA2, MTCH1, MTHFR, MTSS2, MTX1, MUS81, MVD, MVP, MYBPC3, MYDGF, MYH13,
MYH14, MYH4, MYH6, MYH7B, MYL6, MYL9, MYO10, MYO3B, MYOCD, MYRFL, MZT1, NAA60, NAB2, NABP1, NACA, NAMPT, NAPRT, NARS1, NAT9, NAV3, NAXE, NBL1, NCBP2AS2, NDRG2, NDRG4,
NDUFA1, NDUFA2, NDUFA3, NDUFAF3, NDUFB1, NDUFB4, NDUFB7, NDUFC1, NDUFS2, NDUFS3, NDUFS5, NDUFS6, NDUFS7, NDUFS8, NEB, NEBL, NECAB3, NECTIN2, NELFE, NEU1, NEURL1, NEURL1B, NFKB2, NFYB, NGF,
NGFR, NHERF2, NHP2, NID2, NIFK, NINJ1, NIP7, NIT2, NKD2, NLGN1, NLRC4, NMNAT2, NMRAL1, NMRK2, NOB1, NOCT, NOLC1, NOMO1, NOMO2, NOMO3, NOP10, NOP16, NOP53, NOS1, NOTCH1,
NOVA1, NPC2, NPM1, NPPC, NPTX2, NQO1, NR1H2, NR4A1, NR4A3, NRBF2, NRG4, NRXN1, NT5C, NTRK2, NUAK1, NUCB2, NUDT16L1, NUP210L, NUPR1, NXT1, OAF, OAZ2, OCEL1, ODAD3, OLFM2,
OLFML3, OOEP, OPA3, ORMDL2, ORMDL3, OS9, OSMR, OSR2, OST4, OSTC, OSTM1, OTUB1, OXA1L, P3H1, P4HB, PA2G4, PABPC1, PABPC3, PALMD, PAM16, PAMR1, PANX1, PAPPA2, PAXX, PBDC1,
PCBD1, PCBP1, PCBP3, PCDH18, PCDH7, PCDHB15, PCNA, PCOLCE, PDC, PDE10A, PDE1C, PDE6C, PDGFRB, PDHB, PDIA3, PDIA4, PDP2, PDZK1, PDZK1P1, PEA15, PEBP4, PECAM1, PEF1, PES1, PEX16,
PEX5L, PFDN2, PFDN5, PFDN6, PFKFB2, PFN1, PGD, PGF, PGM1, PGRMC1, PHB2, PHETA2, PHF23, PHF5A, PHGDH, PHKG2, PHLDB3, PIAS4, PIGH, PIGT, PIK3C2B, PIM1, PIM3, PIP4K2C, PIP4P1,
PIP5K1B, PIR, PKDCC, PKM, PKN3, PKP2, PLA2G2A, PLAC9, PLAG1, PLAU, PLAUR, PLCB3, PLCD3, PLCXD3, PLEKHA7, PLEKHG6, PLEKHJ1, PLEKHO1, PLET1, PLIN2, PLIN3, PLIN5, PLK3, PLN, PLOD1,
PLP2, PLPBP, PLPP7, PLPPR2, PLS1, PLTP, PLXNA1, PLXND1, PMVK, PNO1, PNRC1, PNRC2, POC1A, POLA2, POLD2, POLE3, POLR1F, POLR2C, POLR2E, POLR2G, POLR2J, POLR2J2, POLR2J3, POLR2K, POLR2L,
POLR2M, POLR3GL, POMP, POP4, POP7, POR, POU2F3, POU5F1, POU5F1B, PPA1, PPARG, PPARGC1B, PPFIA3, PPIA, PPIB, PPIF, PPIL1, PPL, PPM1G, PPP1CA, PPP1R14C, PPP1R15A, PPP1R15B, PPP1R16A, PPP1R18,
PPP1R3C, PPP4C, PPT1, PQBP1, PRB1, PRB2, PRB3, PRB4, PRDX1, PRDX4, PREB, PRELID1, PRH1, PRH2, PRICKLE1, PRICKLE3, PRKAA1, PRKCD, PRPF19, PRR13, PRXL2C, PSAP, PSMA4, PSMA7, PSMB1,
PSMB3, PSMB4, PSMB5, PSMB6, PSMB8, PSMB9, PSMC3, PSMC4, PSMC5, PSMD2, PSMD4, PSME1, PSME2, PSMG1, PTDSS1, PTGES, PTGES2, PTGFR, PTGIR, PTGIS, PTMA, PTMS, PTP4A1, PTP4A3, PTPRD,
PTPRO, PTPRS, PUF60, PYURF, R3HCC1, R3HDM4, R3HDML, RAB11B, RAB11FIP4, RAB13, RAB1B, RAB1C, RAB26, RAB29, RAB34, RAB3IL1, RAB5IF, RABAC1, RABGGTB, RABIF, RACK1, RAD23A, RALYL, RAMP1, RAN,
RANGRF, RAPGEFL1, RARA, RARRES1, RARRES2, RASD1, RASGRP3, RASSF5, RASSF9, RBM24, RBM42, RBP1, RBX1, RCC1, RCN1, RCN3, RDH14, REEP1, RELA, RELB, RELL1, RERG, RET, RFK, RGMA,
RGR, RGS7, RGS9, RHBDD2, RHBDD3, RHOC, RHOG, RHOT2, RIC3, RILP, RIPOR2, RIPOR3, RNASE4, RNF122, RNF181, RNF187, RNF212B, RNF24, RNF5, RNF6, ROMO1, RPL10A, RPL11, RPL12, RPL13,
RPL13A, RPL14, RPL15, RPL18, RPL19, RPL21, RPL22L1, RPL23, RPL23A, RPL24, RPL27, RPL27A, RPL28, RPL29, RPL3, RPL30, RPL31, RPL32, RPL34, RPL35A, RPL36, RPL36A, RPL36AL, RPL37, RPL37A,
RPL37AP8, RPL38, RPL4, RPL5, RPL6, RPL7, RPL7A, RPL8, RPLP0, RPLP0P6, RPLP1, RPLP2, RPN2, RPP25, RPP25L, RPS11, RPS12, RPS13, RPS14, RPS15, RPS15A, RPS16, RPS17, RPS18, RPS19,
RPS19BP1, RPS2, RPS20, RPS21, RPS23, RPS24, RPS25, RPS26, RPS26P11, RPS27, RPS27A, RPS28, RPS29, RPS3, RPS3A, RPS4X, RPS5, RPS6, RPS6KB2, RPS6KL1, RPS7, RPS8, RPS9, RPSA, RPSA2,
RRAD, RRAGA, RRP9, RSL1D1, RTL8A, RTL8B, RTL8C, RTRAF, RUVBL1, RWDD1, RXFP1, S100A10, S100A11, S100A16, S100A4, S100A6, S1PR3, SAMSN1, SAP18, SAT2, SATL1, SBDS, SCAMP2, SCAND1, SCARA5,
SCD, SCN5A, SCOC, SCRN2, SCUBE3, SDC3, SDC4, SDF2, SDF2L1, SDF4, SDHAF1, SDR39U1, SEC61A1, SEC61B, SEC61G, SELENBP1, SELENOK, SELENOM, SELENOS, SELENOT, SEMA3A, SEMA4B, SEMA4C, SEPHS2, SEPTIN9,
SERF2, SERHL, SERHL2, SERPINB8, SERPINE1, SERPINE3, SERPINF1, SERPING1, SERPINH1, SERTAD1, SERTAD3, SET, SETSIP, SF3B5, SF3B6, SGK1, SH2D2A, SH3BGRL3, SH3BP2, SH3GL2, SH3PXD2A, SH3RF2, SHANK2, SHISA5, SHKBP1,
SHMT1, SHMT2, SIGIRR, SIGMAR1, SINHCAF, SIRPA, SIRT6, SIVA1, SKP1, SLC12A7, SLC14A2, SLC17A9, SLC18A2, SLC19A3, SLC1A2, SLC22A3, SLC24A3, SLC25A1, SLC25A20, SLC25A25, SLC25A39, SLC25A5, SLC27A4, SLC2A14, SLC2A3,
SLC2A6, SLC30A1, SLC35A2, SLC35A4, SLC35B1, SLC35B2, SLC35C1, SLC35F1, SLC35F4, SLC38A12, SLC38A2, SLC38A4, SLC39A1, SLC39A7, SLC3A2, SLC47A1, SLC47A2, SLC4A2, SLC4A3, SLC50A1, SLC51A, SLC52A1, SLC52A2, SLC5A9, SLC60A1,
SLC66A1, SLC7A1, SLC7A5, SLC7A6, SLC7A6OS, SLCO2B1, SLCO5A1, SMC1B, SMC2, SMDT1, SMG6, SMIM10L1, SMIM15, SMIM3, SMIM30, SMPD1, SMYD1, SNAI2, SNAPC2, SNAPIN, SNRPB, SNRPB2, SNRPD1, SNRPD2, SNRPE,
SNRPF, SNRPG, SNRPGP15, SNTG1, SNTG2, SNU13, SNX17, SNX32, SOCS1, SOCS3, SOX9, SPARCL1, SPCS1, SPCS2, SPDL1, SPDYE4, SPEG, SPHK1, SPHKAP, SPOCK3, SPRTN, SPSB2, SQSTM1, SRA1, SREBF1,
SRF, SRGN, SRL, SRM, SRP14, SRP9, SRPRA, SRPRB, SRPX, SRSF2, SRSF3, SSNA1, SSR1, SSR2, SSR4, SSU72, ST3GAL4, ST3GAL5, ST6GAL2, ST8SIA1, STAB2, STARD8, STAT3, STEAP1, STEAP1B,
STEAP4, STING1, STIP1, STK10, STK40, STOML2, STRAP, STUM, STX4, SUMO1, SUMO3, SUOX, SUPT4H1, SURF4, SUSD1, SYDE1, SYN3, SYT1, SYT2, SYVN1, TAF13, TAF6L, TAF9B, TAGLN2, TALDO1,
TAX1BP3, TBCB, TBCC, TBX2, TBX20, TC2N, TCEAL1, TCEAL8, TCEAL9, TCF24, TCIRG1, TEAD2, TEAD4, TFR2, TFRC, TGFB1I1, THAP7, THBS2, THOC6, TICAM1, TIGAR, TIMM13, TIMM17A, TIMM17B, TIMM29,
TIMM44, TIMM50, TIMM8B, TIMP1, TIMP3, TINAGL1, TINCR, TINF2, TIPE1, TKT, TLE2, TLE3, TLL1, TLNRD1, TM2D2, TM2D3, TM4SF1, TMA7, TMA7B, TMBIM6, TMCO1, TMED1, TMED2, TMED3, TMED9,
TMEM100, TMEM101, TMEM115, TMEM132D, TMEM138, TMEM147, TMEM150C, TMEM160, TMEM176A, TMEM176B, TMEM18, TMEM208, TMEM214, TMEM216, TMEM258, TMEM33, TMEM45A, TMEM51, TMEM60, TMEM64, TMEM70, TMEM9, TMEM9B, TMSB10, TMSB4X,
TMUB1, TMX1, TNFAIP2, TNFAIP6, TNFRSF12A, TNFRSF19, TNFRSF1A, TNFRSF1B, TNFSF14, TNIP2, TOB1, TOB2, TOE1, TOMM22, TOMM40, TOR3A, TOX2, TP53I11, TP53RK, TPBG, TPGS1, TPI1, TPM2, TPM4, TPMT,
TPRKB, TRABD, TRAF7, TRAPPC1, TRAPPC2L, TRIB1, TRIM29, TRIM47, TRIM62, TRIP10, TRIR, TRMT1, TRMT10A, TRMT10C, TRMT112, TRMT6, TRPM3, TRPT1, TSEN34, TSKU, TSPAN11, TSPAN18, TSPO, TTLL12, TUBA1B,
TUBB, TUBG1, TUFM, TUSC2, TWIST2, TXNDC17, TXNRD1, TYMP, U2AF2, UBA52, UBL4A, UBL5, UBQLN2, UBQLN4, UBTD1, UBXN1, UBXN11, UBXN8, UCK1, UFC1, ULK3, UNC50, UNC5D, UPP1, UQCC3,
UQCC4, UQCR10, UQCRB, UQCRFS1, UQCRFS1P1, UQCRQ, URM1, UROD, USB1, USP39, USP5, USP50, UTP11, UTP3, UTP4, UXT, VASN, VASP, VAV1, VBP1, VCP, VDR, VEGFD, VEZF1, VILL,
VMA12, VMA22, VMP1, VPS4A, VSIR, VWA1, VWC2L, VWCE, VWF, WARS1, WDR1, WDR3, WDR45, WDR74, WDR77, XBP1, XIRP2, XKR4, XPO5, YARS1, YBX1, YIF1A, YIPF3, YKT6, YRDC,
ZC3H12A, ZDHHC9, ZFAND2B, ZFP36, ZFP36L1, ZFPL1, ZFTA, ZFTRAF1, ZNF22, ZNF281, ZNF385A, ZNF385B, ZNF513, ZNF593, ZNF622, ZNF668, ZNF672, ZNF703, ZNF880, ZNRD2, ZPR1, ZYX

Set: PMC9528698-NIHMS1835045-supplement-Supp Table 16.Xlsx-Control TTN-Gene TTN
Study: PMC9528698
